Gene list: CHAGOK1 LUNG TenPx37
Species: Homo sapiens
Database: Enrichr library CCLE Proteomics 2020
Set type: proteins with high abundance in a cell line or tissue by mass spectrometry
Resource: https://portals.broadinstitute.org/ccle

Genes (679):
AAMP, ABHD10, ABI2, ACAA2, ACAT2, ACSF2, ACTR3B, ADCY5, ADCY6, ADRM1, AFG2A, AGR3, AIMP2, AIRIM, AKR7A2, AKT1S1, ALDH9A1, AMOT, AMOTL2, ANAPC11, ANKRD35, ANKRD54, ANP32B, ANXA7, AP3B2,
APRT, ARF3, ARFGAP1, ARFIP1, ARHGAP39, ARHGEF38, ARHGEF5, ARK2N, ARL2BP, ARMC7, ARNT, ARPC5, ARSK, AS3MT, ASMTL, ATP11A, ATP11B, ATP6V1B1, ATPAF1, ATXN1L, B9D1, B9D2, BAG1, BANK1, BASP1,
BBX, BCL9L, BDH2, BHLHE40, BMP4, BOD1, BOP, BRD7, BRK1, BZW2, C19orf12, C1orf198, C1orf35, C1orf50, C2orf76, C5orf22, C8orf82, CACNA2D1, CACYBP, CALB2, CAMK2B, CASP2, CBS, CCDC102B, CCDC120,
CCDC6, CCDC97, CCNT1, CCRL2, CD19, CD2BP2, CDC50A, CDKL5, CDPF1, CEP290, CEP97, CFAP410, CFD, CFDP1, CGGBP1, CHAC1, CHD9, CHMP1B, CHMP2B, CHRAC1, CHST2, CIAO1, CIAO2A, CIAO2B, CINP,
CKS1B, CLCA2, CLEC16A, CLEC3B, CLIC3, CLMB, CLTB, CMC2, CMPK1, COBL, COL25A1, COMT, COPRS, COPS7B, COPS8, COQ9, CPE, CPEB4, CPLX1, CPM, CRABP1, CRACDL, CRIP1, CRIP2, CRKL,
CRTC3, CSF2RA, CT45A1, CT45A5, CTBP1, CTDSP1, CTIF, CTPS1, CUX1, CXXC5, DBR1, DCAF16, DCAF8, DCP1B, DCPS, DDI2, DDT, DDX23, DGCR6L, DHODH, DIPK1B, DLGAP4, DLX3, DMXL1, DNAJA3,
DNAJC19, DNAL4, DNPEP, DNPH1, DPH2, DSTN, DTNB, DTYMK, DUS2, DUSP19, DYNC1LI2, DYNC2I2, E4F1, EAPP, ECHS1, EDC3, EDC4, EFNA1, EFNB2, EIF1AY, EIF4EBP2, EIF4H, ELFN1, EML6, ENOPH1,
ENOSF1, ENPP5, EPB41L3, ERCC1, ERF, ETFB, ETV3, F8A1, FAAP20, FAHD2B, FAM13A, FAM89A, FARSA, FER, FEZ2, FGFR3, FIS1, FKBP11, FLAD1, FN3K, FN3KRP, FOXC2, FOXJ3, FTO, FYN,
GAGE7, GATC, GBP5, GFI1, GID8, GIGYF1, GIT1, GLOD4, GMPS, GNB1, GNB1L, GNG10, GOLPH3, GOLPH3L, GON4L, GON7, GORAB, GPATCH2, GPBP1L1, GSTT1, GSTT2, GTF2B, GTPBP3, GUK1, HAGH,
HDAC4, HDAC5, HDDC2, HDDC3, HDGF, HDHD2, HEMK2, HEXIM1, HEXIM2, HGH1, HGSNAT, HIBCH, HINT1, HINT3, HMBS, HMCES, HOOK1, HOXC13, HOXD8, HPDL, HPF1, HSD17B1, HSF1, HSPA1L, HSPA2,
HSPA4, HSPA6, HSPBP1, HYCC2, HYI, IAH1, IDI1, IFT22, IFT46, IFT52, IFT57, IGLL5, ILKAP, IMPA2, IRF2BP1, IRS1, IRS2, IRX2, IRX5, IST1, ISY1, ITGAX, ITPA, ITPKC, JDP2,
JPT2, KANSL2, KAZN, KCMF1, KCTD13, KIAA1191, KIAA1217, KIF3B, KIFC3, KLC3, KLF4, KNG1, KPTN, KSR1, KSR2, LAGE3, LCMT1, LENG9, LIFR, LMBRD2, LRRC47, LRRC57, LRRFIP1, LSAMP, LSM14B,
LSM2, LSM6, LYPD6B, MAF1, MAML1, MAN1A1, MAP2K1, MAP7D2, MAPDA, MAPK6, MARCKS, MCL1, MCTS1, MDGA1, MDH2, MED15, MEF2D, MEGF6, METTL14, METTL26, METTL3, MFF, MID1IP1, MIF, MINDY1,
MINDY4, MITF, MKRN3, MLST8, MMACHC, MMP10, MNX1, MOCOS, MOCS3, MRGBP, MRNIP, MRPL43, MRPL9, MSTO1, MSX1, MTCL1, MTERF2, MTPN, MTSS2, MYCBP, MYH1, MYL3, MZT2A, NAA10, NAA38,
NAA50, NAA80, NABP2, NAPRT, NASP, NAXD, NAXE, NCOA3, NEB, NECAP2, NECTIN4, NFATC2, NFKBIL1, NHEJ1, NIF3L1, NIT1, NIT2, NLRP2, NMRAL1, NNMT, NOCT, NOL3, NPEPL1, NPM1, NPRL2,
NQO2, NR3C1, NSUN2, NTPCR, NUCKS1, NUDCD2, NUDCD3, NUDT10, NUDT6, OGFOD1, OGFR, OLA1, OSBPL2, OTUD4, OXCT1, OXNAD1, PABPC4, PACSIN1, PADI3, PAFAH1B2, PAFAH1B3, PAIP1, PAIP2, PANK4, PAWR,
PCM1, PDCD6, PDE4DIP, PDF, PDLIM3, PDZD2, PEA15, PEG10, PEX19, PFKM, PFN2, PGAM1, PGGT1B, PHAX, PHF19, PHYKPL, PIAS2, PIH1D1, PIK3C2B, PITPNB, PITPNM1, PLCZ1, PLEKHH3, PMM1, PMM2,
PMVK, PNKP, POLD2, POLD4, POLI, POLR2H, POLR3GL, POMK, POU2F2, PPIE, PPM1G, PPP1R12B, PPP1R15B, PPP1R16A, PPP1R3D, PPP1R3G, PPP2R3C, PPP4R2, PRCC, PRDM15, PRDX1, PRDX6, PRELID3B, PROSER2, PRRC1,
PRUNE1, PSG4, PSG5, PSG6, PSMA1, PSMA2, PSMA5, PSMA6, PSMB3, PSMB6, PSMB7, PSMG3, PSMG4, PSPH, PTMA, PTMS, PTP4A1, PTPA, PTPRM, PURA, PURB, PYCR3, PYGO2, RAB22A, RABIF,
RAD23A, RAN, RANBP1, RAPH1, RASAL1, RASEF, RAVER2, RBBP8NL, RBM48, RBMS3, RBX1, RCAN1, RCC2, RCCD1, REXO2, RGL3, RHOB, RHPN2, RIMOC1, RMND5A, RNF166, RNF220, RNF25, RPAP3, RPL12,
RPP38, RPRD1B, RPTN, RTL8A, RTN4R, RUSC1, RUVBL1, RWDD1, RWDD2B, S100A11, S100A13, S100A6, SAE1, SAPCD2, SAR1B, SCHIP1, SCO1, SCOC, SCRN3, SDE2, SDHAF2, SDHAF3, SDHB, SELENOW, SENP8,
SEPTIN4, SEPTIN5, SEPTIN8, SERF1A, SETD7, SH3BP5, SH3GL2, SH3GLB2, SHC1, SHROOM1, SHTN1, SKIC8, SKP1, SLC39A8, SLC3A2, SLC48A1, SMAD2, SMOX, SMPDL3A, SMUG1, SNAP29, SOBP, SOX13, SOX15, SOX2,
SP6, SPATA33, SPICE1, SPOCK1, SS18L2, SSBP2, STAMBP, STEAP4, STRN4, STUB1, STX16, STYK1, SUMO3, TAF1C, TANGO2, TBC1D2B, TCHH, TEPSIN, TEX30, TFAP2A, TFAP2B, TFAP2C, TFEB, TFG, TGIF1,
THUMPD2, TIPRL, TLE3, TLR3, TMCO4, TMEM238, TNFRSF10C, TOM1, TOMM34, TPD52L1, TPD52L2, TPPP3, TRAF4, TRAPPC2, TRAPPC2L, TRAPPC6B, TRIM11, TRIP6, TRMT2A, TRUB2, TSC1, TSEN15, TSEN34, TSLIG3C, TTC33,
TTC5, TTLL4, TTPAL, TUBB1, TUBB3, TUBG1, TUBG2, TUFT1, TXNRD2, TYW5, UBA5, UBAP2L, UBBP4, UBE2B, UBE2D2, UBE2D4, UBE2E1, UBE2I, UBE2K, UBE2L3, UBE2M, UBE2S, UBOX5, UCHL1, UCK1,
UCK2, UFC1, ULBP1, UNKL, UPK2, UQCC4, UQCRH, USF1, USH2A, USP1, USP16, USP43, USP5, UVSSA, VGLL3, VGLL4, VHL, VIPAS39, VIPR1, VPS29, WASHC2A, WDR70, WDR83, WNK4, YDJC,
YTHDF1, YWHAB, YWHAE, YWHAG, YY1AP1, ZBTB17, ZBTB18, ZBTB7B, ZFAND2B, ZFP91, ZFYVE19, ZGPAT, ZMIZ1, ZNF114, ZNF273, ZNF346, ZNF383, ZNF385B, ZNF525, ZNF548, ZNF566, ZNF653, ZNF704, ZNF74, ZNF761,
ZNF823, ZNF836, ZNHIT2, ZNRD2
